Organism: Homo sapiens
Source: MSigDB 2026.2.Hs, GO molecular function

Members (10):
- SLC38A7 (solute carrier family 38 member 7)
- SLC38A2 (solute carrier family 38 member 2)
- SLC6A15 (solute carrier family 6 member 15)
- SLC38A1 (solute carrier family 38 member 1)
- SLC38A4 (solute carrier family 38 member 4)
- SLC38A3 (solute carrier family 38 member 3)
- SLC6A5 (solute carrier family 6 member 5)
- SLC6A17 (solute carrier family 6 member 17)
- SLC6A19 (solute carrier family 6 member 19)
- SLC6A9 (solute carrier family 6 member 9)

Set: GOMF_NEUTRAL_L_AMINO_ACID_SODIUM_SYMPORTER_ACTIVITY
neutral L-amino acid:sodium symporter activity
Exact source: GO:0005295
